GO term: inositol oxygenase activity
Species: Arabidopsis thaliana
Database: Gene Ontology annotations
Description: Catalysis of the reaction: myo-inositol + O2 = D-glucuronate + H2O + H+.
Identifier: GO:0050113
Synonyms: myo-inositol oxygenase activity
Parent terms: is a monooxygenase activity; is a oxidoreductase activity, acting on single donors with incorporation of molecular oxygen
Aspect: molecular function
Evidence codes: IBA biological aspect of ancestor; IDA direct assay; IEA electronic annotation; IMP mutant phenotype; ISS sequence or structural similarity

Genes annotated directly (4):
- MIOX1 (myo-inositol oxygenase 1): enables, IMP PMID:15660207; IEA; ISS; IBA
- MIOX2 (myo-inositol oxygenase 2): enables, IMP PMID:15660207; IEA; ISS; IBA
- MIOX4 (myo-inositol oxygenase 4): enables, IDA PMID:14976233; IEA; IBA
- MIOX5 (myo-inositol oxygenase 5): enables, IEA; ISS; IBA
